COPI-dependent Golgi-to-ER retrograde traffic
Homo sapiens, miEAA, miRPathDB Reactome mature

microRNAs (9):
- hsa-miR-1260b
- hsa-miR-16-5p
- hsa-miR-193b-3p
- hsa-miR-195-5p
- hsa-miR-215-5p
- hsa-miR-30c-5p
- hsa-miR-423-3p
- hsa-miR-493-3p
- hsa-miR-92a-3p
